GO term: octopamine biosynthetic process
Species: Drosophila melanogaster
Database: Gene Ontology annotations
Description: The chemical reactions and pathways resulting in the formation of octopamine, 1-(p-hydroxyphenyl)-2-aminoethanol. The D enantiomer is about one-tenth as active as norepinephrine and is found in the salivary glands of Octopus and Eledone species.
Identifier: GO:0006589
Synonyms: octopamine anabolism; octopamine biosynthesis; octopamine formation; octopamine synthesis
Parent terms: is a biogenic amine biosynthetic process; is a alcohol biosynthetic process; is a phenol-containing compound biosynthetic process; is a octopamine metabolic process
Aspect: biological process
Evidence codes: IEA electronic annotation; IMP mutant phenotype; TAS traceable author statement

Genes annotated directly (4):
- CG5235 (uncharacterized protein): involved in, IEA
- olf413 (olf413): involved in, IMP PMID:38326892; IEA
- Tbh (Tyramine beta hydroxylase): involved in, TAS PMID:12490253; IMP PMID:8656284; IEA
- Tdc2 (Tyrosine decarboxylase 2): involved in, IMP PMID:15691831
